Organism: Homo sapiens
Source: Enrichr library GWAS Catalog 2025
Set type: genes mapped to variants associated with a trait
Resource: https://www.ebi.ac.uk/gwas

Genes (408):
HLA-DRA, FGFR4, TET2, CFB, IQGAP2, VRK2, COBLL1, PCCB, MROH9, SSPN, CALCR, MYEOV, ARL15, DRG2, SUGCT, CDIP1, MAPKBP1, PPARG, ZFAT, ZMYM4, GANAB, SHBG, ZC3H11B, ZNF423, DNM3,
DNAH10, SLC44A4, CCDC62, BLK, TFPI, ATP6V0A2, TMCC1, RFX7, PRRC2A, NSMCE2, EFR3B, ARHGAP27, RAMP2, PITPNM2, PDCL2, AAGAB, SKIDA1, GRIK2, CCDC71, BLTP3A, RAPGEF3, NFATC2, MUC22, CCN1, CPA5,
SHLD1, PIGC, HLA-B, MFAP2, BTN3A1, CMSS1, TNXB, TLR9, RXFP4, ZCCHC8, CORO7-PAM16, OPRL1, MRAS, NELFE, POC1A, HOXC9, ACVR1C, BTNL2, HOXC5, COL24A1, CDC25A, ADAMTSL3, ABCB9, VEGFB, MSRA,
STX7, TNFAIP8, HLA-DQB2, BSN, STON1-GTF2A1L, ARMC8, CALCRL, NCKIPSD, SLC22A2, FIGN, ADAMTS3, GATA4, SOX7, RP1L1, STC2, ZCCHC2, HOXC4, OVOL1, CABLES1, KLF14, HLA-DOB, OGFOD2, KANSL1, TSPAN9, ADAMTS6,
HERC1, SPRY1, ABT1, TSNAXIP1, EML3, FLRT1, XKR6, TUT1, ACOT7, MLXIPL, VARS1, SMTN, SLC5A8, ADAMTS9, TMEM175, TCF19, RPS6KA5, STAG1, SMAD3, ZNF420, SLC38A9, GPSM3, LPA, ZNF354C, ITIH1,
RFX4, HLA-DRB1, EPHB1, FILIP1L, HLA-DQB1, ANO1, NOTCH4, NME9, PRKCD, RPS6KB1, FGF1, RAF1, TKT, HDAC7, COL8A1, PLCL1, NEK4, BCL7A, CSMD1, GLT8D1, OR5V1, GSE1, SLC39A8, ANAPC10, PDE4C,
MFHAS1, GOLGA6L4, SPSB1, ITPR2, ZBTB12, MARCHF1, RAI1, PEPD, KCNJ15, PSORS1C1, VEGFA, SLC38A11, LAMA4, CRHR1, GAK, ATP13A2, SERPINH1, PLA2G4B, ALG9, VASN, COQ8A, BCL2L11, SH3GL3, HLA-DMB, SYN2,
JAZF1, PHTF2, PINX1, CPA1, TSEN2, GDF5, STAB1, HHIP, SLC28A1, TRIM38, FGF2, EZH1, EDEM2, RPAP1, EFEMP1, PDE5A, DGLUCY, PRTFDC1, GORAB, HCAR3, IQCN, SNX10, NISCH, PCBP3, EYA2,
MAP3K1, FFAR4, DEFB135, HLA-C, PRSS55, INSR, PKD2L1, PBRM1, FAM13A, STAU2, KY, CCDC92, MAPT, COPG2, ACTR3, MPHOSPH9, PTPN12, HOXC6, DEPTOR, LOXL1, TSHZ2, HSPA4, DAG1, ANO10, BCKDHB,
NEU1, GSTP1, HERC3, DNMT3A, MEF2D, ANXA5, STAB2, MYO9B, SFMBT1, ZZZ3, EHMT2, SKIC2, FUBP1, SBNO1, ACOXL, CPEB4, INO80D, TEX9, ACVR1, NEIL2, FLNB, TENT5A, STIMATE-MUSTN1, RILPL1, PRRX1,
GAL3ST1, AKAP13, FKBP5, LAMB1, RBPJ, EMILIN2, GNG2, SIPA1, HIP1R, MLXIP, CREB3L2, MYT1, THADA, ADAMTS17, RSPO3, AFF4, HCAR1, STIP1, GRM4, MMP16, ZNF436, SDHB, MGRN1, ARMH4, CENPW,
RILPL2, ZNRF3, TNKS, MAST3, RAB18, FAM167A, PRAG1, KAT5, ELL, ATF6B, PRMT7, NFE2L2, TLN2, SLC9A5, IFT122, KNTC1, KLHDC8B, DTNB, TRIB1, ZNF664, RORA, VPS37B, HMGA1, CEBPA, MICB,
PCSK5, MMP24, MSRB3, PLXND1, CLIP1, HOXA3, H2BC5, DCST2, MTRFR, HOXC13, MTOR, RPS10-NUDT3, H1-8, AFG2A, DIABLO, KCNN3, JMJD7, WNT3, CAPRIN2, MNS1, GALR1, SFI1, EFCAB12, RFT1, STIMATE,
FDFT1, MMP24OS, RBMS1, CLDN23, HLA-DQA1, BCL2, ZMIZ1, PNPLA2, AHNAK, PADI2, LTA, USP3, ZBTB7B, PLEKHG4, RASD1, SLC26A1, PC, MPV17L2, CATSPER4, L3MBTL3, WARS2, TAOK1, ABCA1, USP53, ERI1,
BAG6, NAP1L5, GRB14, CASTOR1, MAP2K6, CST6, SHISA5, SH3YL1, ADAMTS10, SOWAHA, HOXA9, HOXC12, HLX, HLA-DQA2, CORO7, PBX1, TBX15, RFLNA, OGFR, NUDT3, COL4A2, TSBP1, LHCGR, KDM2A, AFF3,
ITGB8, SUFU, STAT5B, CDC42BPB, TSC22D2, WSCD2, ZNF568, NCR3, PEMT, SCG5, MACROD1, ZNF322, CLOCK, HOXA11, IDUA, HOXA6, XKR9, CYTL1, IGF2BP2, MSH5, CCDC12, PRR5L, ZNF585A, ABHD5, C2,
CMIP, SLC22A3, TMEM184B, TMEM165, CTSB, RREB1, JMJD7-PLA2G4B, SIK2

Gene set: A BODY SHAPE INDEX
